# Limbic encephalitis

Organism: Homo sapiens
Source: Enrichr library Rare Diseases GeneRIF Gene Lists
Set type: genes associated with a disease
Resource: https://www.ncbi.nlm.nih.gov/gene/about-generif

Genes (11):
HLA-DRB4 NTRK1 ADAM22 GRIN2B LGI1 BRSK2 DPYSL5 CASP3 SH2D1A CNTNAP2 AQP9
